# daily

Organism: Homo sapiens
Source: Harmonizome dataset GeneRIF Biological Term Annotations
Set type: biological term
Association: gene-biological term associations from literature-supported statements describing functions of genes
Measurement: association by literature curation

Genes (87):
ABCA4, ACE, ACSS2, ADIPOQ, ADM, ALDH2, ANKK1, APOE, BDNF, BMAL1, BRAF, CCL17, CHRNA4, CHRNA5, CHRNB2, CHRNB3, CHRNB4, CNR1, COMT, CTLA4, CYP2B6, CYP2C19, CYP2C9, CYP3A4, CYP3A5,
DPYD, DRD2, DRD4, DUSP1, EGFR, EPO, F7, FGF21, GABRA2, GH1, GJB2, GPT, GRIN2B, HBA1, HBG1, HTR1A, HTR3A, IFNA1, IL17A, IL25, IL5, ITGA3, ITGB1, ITGB3, KBTBD3,
KL, KRT16, MAOA, MAPK3, MED12, MEFV, MMP2, MMP9, MTHFR, MTNR1B, NAT2, NCEH1, NEWENTRY, NPPA, OPRM1, PER1, PER2, PER3, PREP, PRSS2, RUNX3, SCGB1A1, SCN1A, SECISBP2, SLC2A4,
SOST, TAS2R38, TG, TGFB3, TNF, TNFRSF11B, TNFSF11, TPMT, UGT1A1, VEGFA, VIPR2, VKORC1
